Pathway: fructose-1,6-bisphosphatase deficiency pathway
Species: Homo sapiens
Database: Rat Genome Database Pathway Ontology annotations
Description: An autosomal recessive condition resulting from alterations in fructose metabolism due to defects in the enzyme fructose-1,6-bisphosphatase.
Identifier: PW:0002100
Synonyms: fructose-1,6-diphosphatase deficiency pathway
Parent terms: is a inborn error of fructose metabolism pathway
Evidence codes: EXP inferred from experiment

Genes annotated directly: EXP from SMPDB (22):
- G6PC1 (glucose-6-phosphatase catalytic subunit 1)
- TPI1 (triosephosphate isomerase 1)
- GALM (galactose mutarotase)
- PGAM1 (phosphoglycerate mutase 1)
- SLC25A11 (solute carrier family 25 member 11)
- GPI (glucose-6-phosphate isomerase)
- LDHAL6A (lactate dehydrogenase A like 6A)
- ALDOA (aldolase, fructose-bisphosphate A)
- PCK1 (phosphoenolpyruvate carboxykinase 1)
- PANK1 (pantothenate kinase 1)
- ENO1 (enolase 1)
- MPC1 (mitochondrial pyruvate carrier 1)
- FBP1 (fructose-bisphosphatase 1)
- SLC2A2 (solute carrier family 2 member 2)
- HK2 (hexokinase 2)
- PGAM2 (phosphoglycerate mutase 2)
- PGM1 (phosphoglucomutase 1)
- PC (pyruvate carboxylase)
- MDH2 (malate dehydrogenase 2)
- GAPDH (glyceraldehyde-3-phosphate dehydrogenase)
- SLC37A4 (solute carrier family 37 member 4)
- BPGM (bisphosphoglycerate mutase)
